artery smooth muscle
Mus musculus, Alliance of Genome Resources curated wild-type expression

Identifier: EMAPA:36285
Parent terms: is a arterial system smooth muscle; part of artery; part of artery tunica media
Child terms with annotated genes: smooth muscle layer of renal artery (10)
Aspect: anatomical structure

Genes expressed here (12):
- Csrp2 (cysteine and glycine-rich protein 2): (TS28, RNA in situ) PMID:11748300
- Myh11 (myosin, heavy polypeptide 11, smooth muscle): (TS25, immunohistochemistry) PMID:28779009; (TS28, knock-in reporter) PMID:33356387; 1 more
- Ccn5 (cellular communication network factor 5): (TS24, immunohistochemistry) PMID:18481203
- Acta2 (actin alpha 2, smooth muscle, aorta): (TS28, immunohistochemistry) PMID:25446274; (TS28, immunohistochemistry) PMID:21948713; 8 more
- Prdm6 (PR domain containing 6): (TS22, immunohistochemistry) PMID:27181681; (TS25, immunohistochemistry) PMID:27181681; 1 more
- Notch1 (notch 1): (TS21, immunohistochemistry) PMID:17685488
- Hspg2 (perlecan (heparan sulfate proteoglycan 2)): (TS21, immunohistochemistry) PMID:9337134
- Apoh (apolipoprotein H): (TS25, immunohistochemistry) PMID:21756353; (TS25, RNA in situ) PMID:21756353
- Efnb2 (ephrin B2): (TS28, knock-in reporter) PMID:11729236
- Abhd2 (abhydrolase domain containing 2): (TS28, knock-in reporter) PMID:15721306
- Ccn2 (cellular communication network factor 2): (TS24, immunohistochemistry) PMID:18481203
- Mc1r (melanocortin 1 receptor): (TS23, immunohistochemistry) PMID:29316344

Further genes annotated to more specific terms (7):
- Heyl (hairy/enhancer-of-split related with YRPW motif-like)
- Tpm2 (tropomyosin 2, beta)
- Csrp1 (cysteine and glycine-rich protein 1)
- Ostf1 (osteoclast stimulating factor 1)
- Itgav (integrin alpha V)
- Actc1 (actin, alpha, cardiac muscle 1)
- Akr1b7 (aldo-keto reductase family 1, member B7)
